Gene set: Vagina Female 40-49
Species: Homo sapiens
Database: Enrichr library GTEx Tissues V8 2023
Set type: genes expressed above or below average in a tissue or tissue sample
Resource: https://gtexportal.org/home/

Up-regulated or higher (100):
TPRG1, RAET1E, SOX7, LANCL3, BDKRB2, GJB2, CNFN, DKK4, TMPRSS11E, LCE3A, KLK11, PGLYRP4, UPK1A, A2ML1, SULT2B1, MASP1, MAST4, NUAK2, HOXA13, SERPINB12, TMPRSS11F, TP53AIP1, KRT6A, ADAMTSL5, KRT13,
MAB21L3, SPINK6, EVX1, MALL, HCG22, TTC22, SULT1E1, PRSS12, MPZL2, BARX2, ISL2, PLA2G4D, HPGD, SALL3, EPHA1, SACK1A, IVL, SMAGP, ISL1, ESR1, GJB6, SPINK7, GRHL1, LPAR6, SPRR3,
EVPLL, PI3, EHF, SPRR1B, ZNF185, DSG3, TMPRSS11D, ALOX12, CPA6, KLK10, GPR87, CRABP2, IL18, CLDN17, PPL, KRT6C, SERPINB4, RSPO1, EDN3, PRRG4, SERPINB13, TMPRSS11A, FABP5, SPINK5, PGLYRP3,
KLK12, CLCA2, LCE3D, RNF223, RPTN, HOXD11, CRCT1, TRIM16, HOXD12, DSC2, SPRR1A, THSD4, LCE3E, SERPINB3, RHCG, HES2, HOXD10, WFDC12, EDN2, HOXD13, GOLGA6L9, SLC18A2, CDKN2B, DIO3, NOD2
